Organism: Homo sapiens
Source: Harmonizome dataset Pathway Commons Protein-Protein Interactions
Set type: interacting protein
Association: protein-protein associations from low-throughput or high-throughput protein-protein interaction data
Measurement: association by data aggregation

Genes (7):
AKAP3, FSIP1, FSIP2, PRKAR1A, PRKAR2A, PRKAR2B, SUMO2

Gene list: AKAP4
A kinase (PRKA) anchor protein 4. The A-kinase anchor proteins (AKAPs) are a group of structurally diverse proteins, which have the common function of binding to the regulatory subunit of protein kinase A (PKA) and confining the holoenzyme to discrete locations within the cell. This gene encodes a member of the AKAP family. The encoded protein is localized to the sperm flagellum and may be involved in the regulation of sperm motility. Alternative splicing of this gene results in two transcript variants encoding different isoforms. [provided by RefSeq, Jul 2008] (NCBI Entrez Gene Database, 8852)
Link: http://www.ncbi.nlm.nih.gov/gene/8852
